Organism: Homo sapiens
Source: ENCORI (starBase), predicted sites supported by Argonaute CLIP-seq

Targets (1501):
CSNK1G3, SKI, AP2B1, ENPP5, NRP2, VPS26B, CPT1A, DNAJB14, ASAP2, IFFO2, ARNT, CBY1, ATP6V0E2, DVL3, SRF, VSTM2A, TMEM65, MIER1, RYBP, GPR180, TERF2IP, MAGT1, ARG2, PTPN21, RAPGEF2,
NUP155, AC068831.6, CCSAP, GRHL3, EFR3A, LAPTM5, LUM, ENTPD6, KCTD20, PALS1, CAMK2D, POM121C, SLC30A1, ZFR, ELOVL1, SETD3, ZZZ3, MED20, STS, BCL2, DPP8, TAB1, WDR1, ZFYVE26, NCLN,
FAM8A1, EFCAB14, LAMC1, SPTLC2, TXNDC5, AP2M1, MOB1B, ORMDL3, OAF, HHIP, FGFRL1, TRIM25, LCOR, ESRP2, HADH, CACFD1, MAPRE2, ABHD14B, SDC1, SEPTIN11, CREBL2, NEXMIF, IREB2, POLK, UNK,
TMEM144, ZNF121, LAMP2, CD59, KIAA1549L, MAGOHB, KAT6A, EP400, KIF20A, HLF, NUBPL, CAPN2, RPH3A, BCAP29, GNE, AP001267.5, CTTNBP2NL, ST18, KPNB1, SAMD4B, NR4A2, PIN1, ZNF597, TMEM151B, SCRN1,
CDH13, FOXP1, LPCAT2, CREB3L2, SIPA1L3, ASPH, F2R, FAM43A, BROX, PTAR1, BCOR, PRKAA2, BRI3BP, MYT1L, MCL1, PRPF39, KPNA1, PGM1, ZCCHC3, IGFBP7, MKRN2, WASHC1, CDK6, COL18A1, RBMS1,
MDM2, NPTXR, ATP5PB, SLC25A29, PIM3, ATP8B2, BLOC1S5-TXNDC5, HDGF, TMEM254, DCTN5, PIP4K2C, ACTA2, FAM168B, JADE2, ACADM, GALK2, C11orf87, CD34, CA10, FRMD3, RREB1, CETN3, GLUL, RIC8A, PLOD1,
C12orf76, STOX2, CDKL1, AC009879.3, SLC48A1, ZCCHC14, RMND5B, FOXJ3, NCS1, MACC1, AGTPBP1, ERMP1, HNRNPAB, CPEB3, PDP2, ERAP1, ELOVL6, ARHGAP35, SYT11, ERLIN1, TUBGCP4, SH2B3, ALPL, SIK1, SH3D19,
MECP2, GFPT1, RNF7, HNRNPA0, UFL1, ATP6AP2, FNDC3B, DYNLL1, SLC8A1, CECR2, SOX4, NDEL1, VPS4B, CYBRD1, PXDN, SOCS5, SMC1A, SIGMAR1, NUCB1, SRPRB, MAP3K21, SLCO3A1, NEBL, AC244197.3, LARP4,
USP46, CNOT11, NCAM1, GNAO1, ATP9A, SPCS1, CAMK4, UBN2, LEMD3, MEF2A, PRKCI, SYNGR2, SFXN2, SLC2A12, SDC3, DCAF8, STRN3, LLGL1, RPRD1A, MBOAT2, REEP5, RAB3C, ZFX, CBX1, INTS2,
KLF7, ZNF394, ZC3HAV1, CYTH3, MFGE8, SLITRK2, NFIA, CAMK2N1, MAP1B, PEG10, IGF2, AGAP1, DGKA, PPP1R13B, SLC11A2, VGLL3, PEA15, TRIB3, RC3H1, PTPN11, SLC35F5, ARHGAP5, HSPG2, ATAD1, TGM2,
PBX3, TBC1D16, BBS7, JPH3, RNF167, SSR3, MUC3A, KMT2A, SON, SRI, HMGXB4, CYLD, MIDEAS, MFN2, USP6NL, LIN7C, ZSWIM6, CCDC91, ARHGEF26, ORAI1, SLC36A4, COTL1, CLIC4, SLC7A1, CCK,
KDM7A, GDAP1, SPPL3, PATL1, THBD, PPP1R12B, MTX2, RICTOR, PAICS, CTDSPL2, GATAD1, TBC1D5, FZD6, AFAP1, MNT, CHST15, SMG7, HBS1L, ATP11A, PPARGC1B, UTRN, ZNF211, ADAMTS1, NRXN1, LZTFL1,
KLC1, COQ10B, MAFK, JARID2, AJUBA, PARG, TET3, DNMBP, PSAT1, OSBPL10, BCAT1, ESYT1, GNAI2, FDFT1, KCNQ3, APH1B, MXRA7, FAXDC2, KHDRBS1, SLC4A7, CCDC117, SH3GL1, SETD7, TNPO1, GRPEL2,
MAP3K2, SRSF2, EN2, ISG20L2, ELFN2, SIKE1, FBXO32, NRIP1, MIER3, EDEM1, TRIM59, FEM1C, NFIC, VEGFA, SGK1, FAM169A, CCDC88C, TMEM256-PLSCR3, MICU1, EIF3L, ACBD5, MBP, MIGA1, PYGO2, SRRM4,
ZNF449, KLF3, GRK3, ALPK3, ZNF148, IGF1, PTPRG, AP1S2, ZNF516, ACVR2B, ATP2B2, DCAF7, MBNL1, VMA21, CHST1, STXBP1, IRF2BP2, KLHL9, BPNT2, USP25, TNKS, CPD, PCP4, ELAVL4, STYX,
DAB2, DOCK1, NR2F1, ATRN, BPTF, POLR1B, FLNC, NRAS, PPM1D, HS1BP3, EPHA2, LBH, ZFAND3, MCM8, KPNA3, CNBP, PLXNB2, CDC42SE1, PLSCR3, AL353671.1, ZNF45, EHD3, FAIM2, SV2B, OTUD7B,
INSIG2, TRIM2, VSNL1, TANC2, DEF8, SYNPO, ZFAND5, EXTL3, DDX47, JAG1, TPM1, JCAD, MRM2, MEF2D, MCM4, BRPF3, MET, PLEC, NDUFB5, SPRY4, MARCHF6, NUDT16, KRT10, ALDH3B2, SLC16A7,
WDR33, MAZ, ZNF275, GIMAP7, NOTCH2, SERTAD2, SNX33, TMX3, SPATA6, GAA, VTA1, MCAM, MBLAC2, ZNF805, PTPRD, INHBA, GRAMD1A, POLR2M, PEAK1, SORBS1, MCM3, SLC25A43, TES, PTPRM, ARHGAP42,
SNAI2, TRAPPC8, CTBP1, BAHCC1, KIRREL1, MMRN1, PIP5K1A, MTMR2, ABRAXAS2, JUP, SMARCC1, AKAP12, CAPRIN1, MYCBP2, PTPN14, SNX9, ACTB, ZSCAN29, SLC25A23, SNX19, FAM53C, FOXO3, ARHGAP29, CSRP2, NAA50,
MIER2, HSBP1, IL1RAP, ITPRID2, GFM1, AGFG2, INPP5F, GOLPH3, FBXO30, IKZF3, PDCD4, PITPNM2, TBR1, SESTD1, TMEM245, ZNF710, KCNQ5, DPY19L3, PLCXD3, NFE2L1, DCUN1D4, SPOCK1, DCAKD, OSBPL8, PRXL2B,
JMJD8, ARMCX3, ARHGAP23, CD164, NOP16, C1QB, APOOL, CCDC137, SLC44A2, DSTYK, VANGL2, DCAF12, PBRM1, CNOT6L, TTBK2, JPH4, ITGB5, PSME3, RAPGEF1, KCNK12, IL1R1, AC069288.1, OTUD5, TULP4, CNOT1,
PPARD, PNPLA6, MGST1, UBAP2L, SNX24, CNOT6, TAF6, LITAF, COBLL1, CPNE8, ZFP36L1, ARFGAP3, NFAT5, NCK2, GABRB2, CLSTN2, HSDL1, EPHA5, SF3B2, NLK, NSD1, TNPO2, CLOCK, IRS4, FAF2,
GHITM, VAMP4, DHDDS, CCDC68, SERPINE1, ZNF436, INAVA, REV3L, GABRB3, TNFRSF12A, JAG2, ATXN1L, KATNAL1, PRICKLE1, BCL7A, KLHL32, IGF2R, SCAF11, EOLA1, MRAS, PAM, CYB5R3, TTN, PDE10A, ZFHX3,
SAMD12, C1GALT1C1, ZNF580, CELF4, RAB7A, SLC16A1, DOK6, PHF1, CRY2, APBB2, RBM20, MBNL3, TAOK1, TOB2, GRB2, ALCAM, IQSEC2, ATF7IP, SPEN, PKP4, RGS5, SORT1, PRKCB, IKBIP, FYCO1,
PMAIP1, ELN, TACC1, SEMA5B, IPO5, EIF3E, NACC1, DHRS3, ATL3, KMT5B, TNS1, NIPA1, TMEM130, SLC43A3, CNOT9, SLC5A3, RSRC2, MTX3, NFIX, MGAT1, CYP26B1, ACTR1B, CETN2, ST6GAL1, FOXRED2,
PRRC2C, SNX2, PRC1, ZNF493, RHOU, BIRC3, GAS2L1, SCARA3, LONRF2, COQ9, IGF1R, TMED4, TRIP13, ZSWIM1, RNF213, HACD3, P3H2, XPC, KIAA0513, RDH14, FOXF1, CACUL1, GPBP1L1, FHL2, EPM2AIP1,
DPY19L4, WWC1, ZBTB20, CPED1, SC5D, FIGN, GINS1, RBFOX2, ATP6V1A, TUB, TPBG, SEL1L, SNU13, RASSF3, PARM1, CHSY1, NET1, TMEM223, SF3B3, VAPB, TULP3, SRGAP2, LCLAT1, PTBP1, TAGLN2,
TP53I11, ILF3, HAND1, GCH1, SLC26A6, ALG3, ZKSCAN1, TOMM5, HMGCR, LASP1, PPP1R26, LDLR, RPRD1B, KPNA6, PHC3, RORA, DCP2, UBQLN2, IARS1, OLFML2A, HMGCS1, SLC16A2, MAPRE3, MYH9, HTR5A,
ZRANB1, DPYSL3, BATF2, CHN1, SHH, NDUFS1, ARL1, DDX3X, HSPA9, ACTG1, FBRSL1, PALLD, NHLRC2, RPS19BP1, TNFRSF10B, CAMK1D, KSR2, ASAP1, NMNAT2, KIF1B, PTEN, CDKL2, TECPR2, GRIN2A, MGRN1,
MAPK10, SLC35B4, MYH10, EPAS1, FGFR2, ARHGEF9, RERE, LAMP1, NECTIN1, EXOC2, CES2, RAB3B, FNBP1, CNTN2, NUP98, MTAP, TDRP, PTPA, ATMIN, NDRG1, IRF4, PPP4R3A, KIF5A, GLMP, ADAM10,
MOSMO, GCN1, ITM2B, SYVN1, SEPTIN3, PMPCB, C21orf91, PTPRJ, TMEM131L, ARHGDIA, ZSCAN20, RAB14, FREM2, RCOR1, RNF11, RGS4, GABARAPL1, IDS, KLF9, VPS36, MED15, AMOTL1, AFF3, RPS6KC1, RIMOC1,
TNFAIP3, LRBA, CDC42EP1, DESI2, AP3M1, PRDX6, CHD4, LIMD1, OSBPL9, GIMAP4, PAFAH1B1, BCL7B, SLPI, ILRUN, COX15, BCL2L11, EIF4G1, TTLL7, SIN3B, VXN, RTN4, ZMAT3, ZEB1, BRWD1, ADAM12,
IRF9, ZNF236, ZNF689, MAP3K20, SMARCA2, PDRG1, MYOCD, PPP1CB, LHFPL6, LATS1, GPR107, BAP1, PPP3CA, GRIA3, RIMS1, ERRFI1, STC2, ESYT2, LRP8, ZHX3, TGOLN2, ARFIP1, TPT1, NREP, GNB4,
GFOD1, ARID3A, DNMT3A, TET1, ENPP4, UNC13A, ING3, RAB9A, MRPS27, SPRED1, LHFPL2, CCND1, RAI1, DCAF10, LRRC14, ELMOD1, KCNC3, SLC38A1, TRIOBP, CTSD, NAA30, JPT2, ADAMTS5, BAG4, VPS18,
IGF2BP2, DERL1, ATP2B1, NOP58, CDK4, NXN, ONECUT2, STXBP6, AKIRIN1, USF3, DDX6, OVOL1, CCR7, MAPK1, PLXNA2, POFUT1, TTC19, DLGAP4, IFNLR1, PBXIP1, VPS28, TCF4, FBXL20, CDKN1A, PPP1R2,
NUP58, TEAD1, AHCYL1, CHP1, PSD3, ZNF592, CD55, SCAMP5, TNPO3, GRIK2, HS6ST3, VAMP7, ARK2N, PROX1, CLDN1, MXD4, CERS6, CIZ1, CTTNBP2, EEIG1, ANGEL1, CD93, PRKAA1, EEA1, PTPDC1,
DGKQ, TRIB2, SEH1L, CLDN11, GTF2H1, PMP22, CREBRF, SASH1, ZNF664, ZIC5, GPATCH4, DNAAF10, RIT1, MXD1, SERPINB8, COL4A2, PRKAR2A, GNS, CALU, NF1, KLHDC10, MEX3A, AP3S1, DYM, C19orf25,
AP000781.2, FIZ1, MTTP, PAQR6, NKIRAS2, CARD8, IFITM1, U2SURP, HPCAL4, SENP1, TMCO1, FLRT2, KIF23, IRF2BPL, MYD88, PDS5A, NTM, C1orf21, BCAS1, DLG4, SCD, SPARC, L1CAM, CRYBG1, LYRM7,
CABP1, ST3GAL4, AL135905.2, OTULINL, STIMATE, PALM2AKAP2, ACVR2A, ZNF91, COLGALT1, PURB, ADAT1, ZC3H18, PURG, LGI3, PIKFYVE, SRC, BMP2K, PAPSS2, NCDN, FUT9, XIRP1, CDC42BPB, HIPK2, MLF2, SYBU,
ITGB3, USO1, ONECUT3, LDB2, GUCD1, DYRK1A, ARL8B, STK24, SLC31A1, GNB1, FZD4, SLC25A11, SH2D3C, ZNF70, ABLIM1, TTC28, HNRNPUL1, RPS6KA2, APOLD1, SYNJ2BP, AGPAT5, CHRDL1, SARS1, FUBP3, CREG1,
TIMP3, TMBIM6, MOCS3, PLXNA1, LPP, SNRK, GCC2, RHOG, DACT3, SNAP25, RALGAPB, EIF2S3, OLR1, ONECUT1, HEG1, EYA3, HOXB9, ITGA2, AFF4, MAF, USP37, NCBP3, EFNB2, TMED7, ZMIZ2,
PDPK1, RAPH1, SYNCRIP, PLCG1, CLIC6, GOLM1, SYNJ2, NAPB, YAP1, HAGHL, SSR1, EOLA2, MFAP3, NOL6, CNTNAP5, MEX3B, MARCHF3, MYO5A, STX17, BMP4, SS18L1, QSOX2, AQP4, LRRC59, CFAP97,
AL138752.2, TSHZ1, TMEM47, NSD2, NUFIP2, NHSL1, PARD3B, RAB5A, SMAD9, ARPC5, ZNF696, TIPARP, MMADHC, GALNT1, CHIC1, TTI1, NCEH1, LUC7L, YIPF4, CDC42EP3, MACF1, PDGFA, NLGN4Y, CCSER2, SRPK2,
RBM47, ARPP19, ZNF12, EHD2, CREBBP, RCBTB1, ADCY9, RAD18, HECTD2, SRPK1, SKA2, CHST3, PTP4A1, CYB5A, MAP2, SBK1, ARID3B, MED28, FAM167A, CRKL, MTCL2, PTPRF, CALM1, PEDS1-UBE2V1, ELAVL1,
FZD5, DMD, SHOC2, EDIL3, POLE4, RAB5B, CEP72, TIAM1, VPS26C, RIGI, DEPP1, YWHAG, RNF144B, RAD23B, BAG2, INHBB, LRRTM2, SLC22A23, NDFIP2, CUL1, AGFG1, MBNL2, SLC30A4, SPATS2, PIM1,
MRPL3, PSMA4, TGFBR2, SLC1A2, APP, SHTN1, FOXK2, IQGAP1, DNAJA2, LRRC8A, LANCL1, ANO5, PPP1R16B, IKZF4, STARD7, IER5, PTCD1, KLF6, OXSR1, BNC2, SEMA3A, EFNB1, DCAF11, GSE1, FERMT2,
ZFP91, NR2C2, DIMT1, SHB, AP1S3, TMEM127, ARPIN-AP3S2, PITPNA, AL139011.2, PNP, HSD17B12, RNF138, IVNS1ABP, RNF38, ANTXR2, LRATD1, MCFD2, LMOD3, SCAMP1, AL136295.5, SUMF2, SIRPA, GRIA4, RAB3IP, SNTB2,
DIDO1, RNF4, PITPNB, UBE2G2, ARPC2, GBE1, MLEC, MDFIC, TRAF3, SEMA6A, GDE1, SLC44A1, ADARB1, CSRNP3, SUFU, MRFAP1L1, PURA, TNR, SLC60A2, HMGN2, MINDY2, OPCML, GPAT3, C22orf39, OSTM1,
DCTD, IQCB1, RPN2, INS-IGF2, NPM3, CERS5, SLC9A1, THSD1, TMEM185B, FADD, AMPD2, GNA13, IPO9, FBXL19, AUTS2, AKT1, PKIG, SLC39A14, PLP1, CAPNS1, NEMP1, MEF2C, TRAF7, UBLCP1, EPB41L2,
ST3GAL6, MAPK4, SHISA5, IRGQ, PPIL2, BLOC1S6, AC136475.9, ADAMTSL1, ACYP1, MSI2, EVL, MFSD6, PPM1B, ACLY, SHANK3, C1orf115, AP3S2, AP1G1, HABP4, INO80D, WIZ, RHOC, REEP3, PPP3CB, USP47,
FHL1, SIN3A, SLC25A37, HSPA8, CISD2, PLEKHB2, CCDC186, LEPR, INSIG1, NLGN3, PDE1C, ADAM11, PDZD2, MKI67, DNM2, TRAC, CHL1, TNRC6B, MAP7D3, TIMP2, PJA2, RGMA, STX6, YOD1, FAM234A,
ELOA, HDLBP, SHROOM3, SLC23A2, WWTR1, ZFP62, MAST4, ABHD13, MPZL1, CELF2, SLC1A3, STC1, AC132217.2, SACM1L, LSM14B, MAGEB1, PDLIM5, ACVR1B, ITGA6, SEPHS2, NOL4L, CNKSR3, AMMECR1L, CAMTA1, PPP2R5D,
LMBR1, CDR2L, KMT2C, FAM131A, TSC1, STAT1, ANKFY1, WDFY1, HSF2, NUP210, NAPG, TPRG1L, PIK3C2A, ITGA5, IDI1, CSNK1A1, DUS4L-BCAP29, UBOX5, NAMPT, TMEM184B, NDUFA5, MMP16, TENT4A, BRWD3, NR3C1,
CREB3L3, RBFOX1, HGF, GP2, SMAD5, GABRA2, KIAA1549, ANOS1, STIM2, FPGT, ABL2, DST, PHACTR2, ZMIZ1, AK2, GRIK3, GPATCH2L, ELOVL5, STEAP3, ATP1A1, RPS6KA3, CYP4V2, SERBP1, IRX2, GPRC5A,
GARRE1, XRCC5, MAPK6, ZNF234, SNX3, ARFGEF2, YIPF6, GFRA1, TBC1D25, SYP, ASCC2, CRK, NEDD4, ADRA2A, TIMM10B, PRR12, NRXN3, CDKN2AIP, RAB36, ZNF704, ARIH1, CS, ZNF652, EMP1, HNRNPA3,
ZNF264, ASH1L, SH3PXD2A, C4orf46, COL4A5, EGR3, SNAPC3, ERO1A, EZH1, AEBP2, SPIN1, ROCK2, MKRN1, CRTC3, ADIPOR2, LATS2, TANGO2, LNPEP, ZNF529, C2orf69, PNN, ACP1, RBM33, B4GALT5, TTC3,
ZNF618, POLR1F, IL17RD, EIF2S1, RSPRY1, ZFP90, STARD4, SSH1, ZIC2, ARMC8, DKK3, RCAN2, CDIPT, PGAP4, ARV1, MANEA, KCTD7, BHLHE41, RMND5A, PCMTD1, GLYR1, ANKRD11, LSM14A, ITGA4, UBE2V1,
AAK1, NAV1, MAP4, DCP1A, CHD3, PTPN9, GOLM2, DOCK5, RPS6KB1, PLOD2, GPX3, FOXG1, ANKRD49, RMP64, YWHAB, TNFRSF21, CALCOCO1, NPTX1, GALNT16, EIF4E3, GRIN2D, TSPYL5, THRA, NUDC, DLG1,
ZKSCAN8, ADD2, LPGAT1, NRSN2, CBLN3, METTL16, ZMYM4, PPP1R3B, TAF13, SATB1, E2F3, DDI2, RASGRP3, ATXN3, CX3CL1, FRMD6, BHLHE40, RNF220, PI15, C5orf24, NUP50, ARF1, ZNRF3, PTBP3, CCND2,
ZNF382, FOXN3, FGD6, ANO1, ZEB2, ROBO2, MED23, FGFR4, RECK, AEN, YPEL1, SKAP2, PABPC4L, ARCN1, ELK1, MAFG, SYNPO2, LEPROTL1, SH3RF3, TIPRL, ETFA, NUS1, UBR4, QKI, ZSWIM8,
RNPS1

microRNA: hsa-miR-147a
